# asic1a

Organism: Homo sapiens
Source: Harmonizome dataset GeneRIF Biological Term Annotations
Set type: biological term
Association: gene-biological term associations from literature-supported statements describing functions of genes
Measurement: association by literature curation

Genes (7):
AKAP5, CFTR, ASIC3, ASIC4, ASIC2, ASIC1, GPR68
